Organism: Homo sapiens
Source: ChEA3 tissue library, heart
Content: genes co-expressed with the factor in samples of this tissue

Co-expressed genes (300):
ABHD17B, PPP4R3A, HAT1, ACTL6A, PGBD1, CSTF1, DDX20, ETAA1, DCPH1, CWC22, DESI2, GTF2E1, PWWP2A, ZKSCAN4, GDI2, METTL18, ENOPH1, POLR2D, ZW10, NDC1, TRMT11, SUDS3, CDC23, WDR75, DBR1,
LRRC40, HACL1, RPAP3, EXOSC9, NUDT21, RNF138, GTF2H3, ZNF92, SEPTIN10, ZDHHC13, NUDCD1, RFXAP, TOPBP1, RMI1, RBM12, DERA, POLR3F, EXOC5, NUP58, MGME1, RNF34, EIF2S1, DNAAF2, ZBTB33, RBM27,
MRPL3, ZSCAN21, PDCL, PDSS1, XRN2, MEX3C, STYX, PRORP, ZNF195, RRP1B, POLG2, DCLRE1A, WDCP, ZNF35, SNX4, ABHD13, GSKIP, YARS2, SLC18B1, ALG6, CSE1L, RP11-382A20.3, SF3A3, TIPIN, ZNF669,
CNOT9, PDCD2, TFAM, YEATS4, ESCO1, LSM14A, ARMC1, FBXO45, VMA21, CRKL, COIL, ASF1A, ZBTB24, NUP50, TTI1, ZBTB2, TAF5, BAG4, AASDH, NUP85, SMARCAD1, THAP12, RRP15, SFR1, METTL2A,
TSR1, CCT2, MTNAP1, MAP3K7, JADE3, RFC5, PPP4R1, ANP32E, C4orf46, USP1, CNOT7, ATG5, TOPORS, TSN, DCAF13, XRCC5, WDR43, CCNJ, SLC71A1, DDX18, MAPK8, RNF4, KCTD3, MSL2, ZBTB49,
RAD54B, CCT5, HNRNPR, DDX52, PHF20, TDG, DSCC1, ANAPC7, MTMR2, KANSL2, ZNF180, AGFG1, SDAD1, CCDC77, UBTD2, DDX50, DEK, LYPLA1, BRIX1, SRBD1, POLR2B, MED17, TADA1, MIS12, GPBP1,
TMX1, C10orf88, POLE3, SRPK1, ZBTB6, HAUS6, BAG5, ERI1, KIAA1586, NUP35, NAA35, LDAH, SOCS4, BUD13, NUP153, CRNKL1, HAUS1, SLC30A6, KCTD6, ING3, ARL6IP1, BORA, ZMYM1, ZNF823, MED30,
LONRF1, EXOSC2, SNX5, WDR20, TNPO1, ZIK1, PLAA, KBTBD2, ZNF138, DPY19L1, USP7, WAPL, CDC42, PRPF40A, WDR53, SMC3, TAF1B, ABRAXAS2, KNSTRN, MAP2K4, CUL2, ASNSD1, ARL6IP6, DDX31, RTCB,
SACM1L, ARHGAP19, EXOSC8, CCT8, WDR48, RUVBL1, NXT2, MAK16, NOC3L, ZNF627, NEDD1, SLC35B4, KATNA1, ZNF473, NKRF, ZUP1, RNGTT, PPP1CC, SSBP1, ZSCAN16, AFG2B, PPAT, GTPBP4, ZMYND8, MRM2,
PSMD1, TASP1, ARL6, TRIM37, STARD3NL, GEMIN5, TADA2A, TAF9, RFC3, PAQR3, C1GALT1, PRDM10, LSM12, NUP205, RDX, DCK, ATMIN, SIKE1, MTF2, ZBTB34, OLA1, NIP7, RARS1, ZNF16, NSUN2,
SERBP1, PIK3R4, GSPT2, LARS1, IREB2, RBBP9, WDR35, NUP155, POLR3C, HEATR6, CLP1, GART, MED20, SAXO6, SLBP, ETV3, SPIN1, GEMIN2, YES1, TLK2, NBN, EXOSC3, OXSR1, MIS18BP1, PPIL4,
ZFYVE9, ACP1, PRPF38A, CCDC138, TTC27, ATL2, ZBED4, HNRNPK, ZBED8L, AP1AR, PRPF39, AGPS, HMGXB4, EFTUD2, CPSF6, TOMM20, RIMOC1, ZC3H15, PPP1R8, AEBP2, CARNMT1, RBBP8, RMND1, DSN1, OTUD6B

Transcription factor: PCGF6 (polycomb group ring finger 6)
